Organism: Homo sapiens
Source: miEAA, miRTarBase mature

microRNAs (12):
hsa-miR-935, hsa-miR-2115-5p, hsa-miR-5001-5p, hsa-miR-6815-3p, hsa-miR-762, hsa-miR-4498, hsa-miR-1236-3p, hsa-miR-320a-3p, hsa-miR-5580-5p, hsa-miR-205-5p, hsa-miR-6515-3p, hsa-miR-4492

microRNA set: ESRRG
